Pathway: Intracellular Signalling Through Prostacyclin Receptor and Prostacyclin
Species: Rattus norvegicus
Database: SMPDB, Enrichment Map gene sets
Identifier: SMP0000354
Note: members projected from human orthologs

Genes (7):
- Adcy2 (adenylate cyclase 2)
- Gnb1 (G protein subunit beta 1)
- Gngt1 (G protein subunit gamma transducin 1)
- Myl3 (myosin light chain 3)
- Mylk (myosin light chain kinase)
- Prkacb (protein kinase cAMP-activated catalytic subunit beta)
- Ptgir (prostaglandin I2 receptor)
